PMC6547541-13059 2019 1713 MOESM2 ESM.xlsx-Clo DN-Unnamed 31
Homo sapiens, Enrichr library Rummagene signatures

Study: PMC6547541
Set type: gene sets mined from supplementary tables of open-access papers
Resource: https://rummagene.com/

Labelled down (119):
- RBPJ (recombination signal binding protein for immunoglobulin kappa J region)
- KHSRP (KH-type splicing regulatory protein)
- HNRNPUL1 (heterogeneous nuclear ribonucleoprotein U like 1)
- NDST1 (N-deacetylase and N-sulfotransferase 1)
- TAF1C (TATA-box binding protein associated factor, RNA polymerase I subunit C)
- NOC4L (nucleolar complex associated 4 homolog)
- NADK (NAD kinase)
- FBP1 (fructose-bisphosphatase 1)
- RABEP2 (rabaptin, RAB GTPase binding effector protein 2)
- MCM3AP (minichromosome maintenance complex component 3 associated protein)
- MCU (mitochondrial calcium uniporter)
- RLIM (ring finger protein, LIM domain interacting)
- NPAS2 (neuronal PAS domain protein 2)
- GSTM5 (glutathione S-transferase mu 5)
- ZBTB7A (zinc finger and BTB domain containing 7A)
- MYBBP1A (MYB binding protein 1a)
- PDCD11 (programmed cell death 11)
- PTK2B (protein tyrosine kinase 2 beta)
- RAPGEF1 (Rap guanine nucleotide exchange factor 1)
- TBC1D13 (TBC1 domain family member 13)
- MBD2 (methyl-CpG binding domain protein 2)
- IRAK1 (interleukin 1 receptor associated kinase 1)
- WIPI2 (WD repeat domain, phosphoinositide interacting 2)
- USP42 (ubiquitin specific peptidase 42)
- FYRD1 (FYRN and FYRC domains INO80 complex interactor 1)
- UTP14A (UTP14A small subunit processome component)
- ZNF524 (zinc finger protein 524)
- SULT1A1 (sulfotransferase family 1A member 1)
- RB1CC1 (RB1 inducible coiled-coil 1)
- TCFL5 (transcription factor like 5)
- ZNF362 (zinc finger protein 362)
- NME1-NME2 (NME1-NME2 readthrough)
- STX5 (syntaxin 5)
- POLD1 (DNA polymerase delta 1, catalytic subunit)
- NEK3 (NIMA related kinase 3)
- SULT1A3 (sulfotransferase family 1A member 3)
- SAMHD1 (SAM and HD domain containing deoxynucleoside triphosphate triphosphohydrolase 1)
- PTDSS2 (phosphatidylserine synthase 2)
- ZNF768 (zinc finger protein 768)
- ZNF326 (zinc finger protein 326)
- SCYL1 (SCY1 like pseudokinase 1)
- SEC24B (SEC24 homolog B, COPII component)
- MEN1 (menin 1)
- SLC66A2 (solute carrier family 66 member 2)
- SLC25A30 (solute carrier family 25 member 30)
- NOXA1 (NADPH oxidase activator 1)
- TMEM82 (transmembrane protein 82)
- GAK (cyclin G associated kinase)
- SLC25A15 (solute carrier family 25 member 15)
- TMEM134 (transmembrane protein 134)
- NAA10 (N-alpha-acetyltransferase 10, NatA catalytic subunit)
- TOMM40 (translocase of outer mitochondrial membrane 40)
- RPS2 (ribosomal protein S2)
- UTP14C (UTP14C small subunit processome component)
- TP53INP1 (tumor protein p53 inducible nuclear protein 1)
- SHPK (sedoheptulokinase)
- SULT1A2 (sulfotransferase family 1A member 2)
- NACC1 (nucleus accumbens associated 1)
- RPL22L1 (ribosomal protein L22 like 1)
- LANCL2 (LanC like glutathione S-transferase 2)
- GFUS (GDP-L-fucose synthase)
- SYVN1 (synoviolin 1)
- NCOA2 (nuclear receptor coactivator 2)
- MCM7 (minichromosome maintenance complex component 7)
- SPTY2D1 (SPT2 chromatin protein domain containing 1)
- TRIM8 (tripartite motif containing 8)
- ZFHX3 (zinc finger homeobox 3)
- TMEM129 (transmembrane protein 129, E3 ubiquitin ligase)
- NOM1 (nucleolar protein with MIF4G domain 1)
- SETMAR (SET and mariner transposase domain methyltransferase)
- PGAP3 (post-GPI attachment to proteins phospholipase 3)
- WIPF2 (WAS/WASL interacting protein family member 2)
- TRIB2 (tribbles pseudokinase 2)
- TAF8 (TATA-box binding protein associated factor 8)
- MPV17L (MPV17 mitochondrial inner membrane protein like)
- SPAG9 (sperm associated antigen 9)
- ZNF213 (zinc finger protein 213)
- ZBTB16 (zinc finger and BTB domain containing 16)
- SNRPA (small nuclear ribonucleoprotein polypeptide A)
- TTLL5 (tubulin tyrosine ligase like 5)
- NAA60 (N-alpha-acetyltransferase 60, NatF catalytic subunit)
- TMEM63B (transmembrane protein 63B)
- POLR2H (RNA polymerase II, I and III subunit H)
- DENND2B (DENN domain containing 2B)
- PCSK7 (proprotein convertase subtilisin/kexin type 7)
- H1-0 (H1.0 linker histone)
- NME2 (NME/NM23 nucleoside diphosphate kinase 2)
- MAPKAPK3 (MAPK activated protein kinase 3)
- VARS2 (valyl-tRNA synthetase 2, mitochondrial)
- EEF2K (eukaryotic elongation factor 2 kinase)
- WDR13 (WD repeat domain 13)
- INPPL1 (inositol polyphosphate phosphatase like 1)
- POLR2A (RNA polymerase II subunit A)
- ZNF384 (zinc finger protein 384)
- SCRIB (scribble planar cell polarity protein)
- OSBPL7 (oxysterol binding protein like 7)
- GSTM1 (glutathione S-transferase mu 1)
- SPRY1 (sprouty RTK signaling antagonist 1)
- PIP5K1C (phosphatidylinositol-4-phosphate 5-kinase type 1 gamma)
- PHRF1 (PHD and ring finger domains 1)
- PBX1 (PBX homeobox 1)
- LTBR (lymphotoxin beta receptor)
- SRCAP (Snf2 related CREBBP activator protein)
- PRKDC (protein kinase, DNA-activated, catalytic subunit)
- SLC39A7 (solute carrier family 39 member 7)
- HIRA (histone cell cycle regulator)
- VHL (von Hippel-Lindau tumor suppressor)
- TFE3 (transcription factor binding to IGHM enhancer 3)
- MED25 (mediator complex subunit 25)
- TCERG1 (transcription elongation regulator 1)
- MMACHC (metabolism of cobalamin associated C)
- TCF19 (transcription factor 19)
- NME2P1 (NME2 pseudogene 1)
- SHKBP1 (SH3KBP1 binding protein 1)
- U2AF2 (U2 small nuclear RNA auxiliary factor 2)
- POLR3H (RNA polymerase III subunit H)
- RPL39 (ribosomal protein L39)
- WIZ (WIZ zinc finger)
- SULT1A4 (sulfotransferase family 1A member 4)
